Organism: Homo sapiens
Source: Harmonizome dataset GO Molecular Function Annotations 2015
Set type: molecular function

Genes (97):
- CLVS2 (clavesin 2)
- KIF16B (kinesin family member 16B)
- GAB2 (GRB2 associated binding protein 2)
- PLCD1 (phospholipase C delta 1)
- FERMT2 (FERM domain containing kindlin 2)
- TWF1 (twinfilin actin binding protein 1)
- SNX27 (sorting nexin 27)
- TTPA (alpha tocopherol transfer protein)
- SLC9A1 (solute carrier family 9 member A1)
- MYO10 (myosin X)
- ADAP1 (ArfGAP with dual PH domains 1)
- RACGAP1 (Rac GTPase activating protein 1)
- ARAP2 (ArfGAP with RhoGAP domain, ankyrin repeat and PH domain 2)
- ZFYVE1 (zinc finger FYVE-type containing 1)
- GBF1 (golgi brefeldin A resistant guanine nucleotide exchange factor 1)
- FCHO2 (FCH and mu domain containing endocytic adaptor 2)
- PLCB1 (phospholipase C beta 1)
- IQGAP1 (IQ motif containing GTPase activating protein 1)
- BTK (Bruton tyrosine kinase)
- ASAP1 (ArfGAP with SH3 domain, ankyrin repeat and PH domain 1)
- TIRAP (TIR domain containing adaptor protein)
- BBS5 (Bardet-Biedl syndrome 5)
- LDLRAP1 (low density lipoprotein receptor adaptor protein 1)
- APBA1 (amyloid beta precursor protein binding family A member 1)
- IQGAP2 (IQ motif containing GTPase activating protein 2)
- NCF4 (neutrophil cytosolic factor 4)
- ALOX15 (arachidonate 15-lipoxygenase)
- MYO1B (myosin IB)
- ZFYVE28 (zinc finger FYVE-type containing 28)
- DAB2IP (DAB2 interacting protein)
- WDR45B (WD repeat domain 45B)
- MAPKAP1 (MAPK associated protein 1)
- GOLPH3L (golgi phosphoprotein 3 like)
- WDR45 (WD repeat domain 45)
- DAPP1 (dual adaptor of phosphotyrosine and 3-phosphoinositides 1)
- ANXA2 (annexin A2)
- ZFYVE26 (zinc finger FYVE-type containing 26)
- ZFYVE16 (zinc finger FYVE-type containing 16)
- SYTL2 (synaptotagmin like 2)
- SESTD1 (SEC14 and spectrin domain containing 1)
- SNX3 (sorting nexin 3)
- LANCL2 (LanC like glutathione S-transferase 2)
- KCNJ2 (potassium inwardly rectifying channel subfamily J member 2)
- JPH2 (junctophilin 2)
- SYT1 (synaptotagmin 1)
- WASHC2C (WASH complex subunit 2C)
- PFN2 (profilin 2)
- SNX18 (sorting nexin 18)
- AMER2 (APC membrane recruitment protein 2)
- SNX11 (sorting nexin 11)
- PLEK (pleckstrin)
- WIPI2 (WD repeat domain, phosphoinositide interacting 2)
- ARAP3 (ArfGAP with RhoGAP domain, ankyrin repeat and PH domain 3)
- COMMD1 (copper metabolism domain containing 1)
- MYO1G (myosin IG)
- ARHGAP9 (Rho GTPase activating protein 9)
- MARK1 (microtubule affinity regulating kinase 1)
- PARD3 (par-3 family cell polarity regulator)
- PHLDA3 (pleckstrin homology like domain family A member 3)
- TWF2 (twinfilin actin binding protein 2)
- CYTH3 (cytohesin 3)
- SNX13 (sorting nexin 13)
- NCF1 (neutrophil cytosolic factor 1)
- SH3PXD2B (SH3 and PX domains 2B)
- RAB35 (RAB35, member RAS oncogene family)
- PLEKHF1 (pleckstrin homology and FYVE domain containing 1)
- VIL1 (villin 1)
- RAG2 (recombination activating 2)
- ZFYVE19 (zinc finger FYVE-type containing 19)
- SCIN (scinderin)
- AKT1 (AKT serine/threonine kinase 1)
- RNF34 (ring finger protein 34)
- ARFIP2 (ARF interacting protein 2)
- RS1 (retinoschisin 1)
- RPH3A (rabphilin 3A)
- ARFIP1 (ARF interacting protein 1)
- KCNJ1 (potassium inwardly rectifying channel subfamily J member 1)
- OGT (O-linked N-acetylglucosamine (GlcNAc) transferase)
- ARAP1 (ArfGAP with RhoGAP domain, ankyrin repeat and PH domain 1)
- VPS36 (vacuolar protein sorting 36 homolog)
- CLVS1 (clavesin 1)
- PLEKHA8 (pleckstrin homology domain containing A8)
- DAB2 (DAB adaptor protein 2)
- ANKFY1 (ankyrin repeat and FYVE domain containing 1)
- PFN1 (profilin 1)
- FRMPD4 (FERM and PDZ domain containing 4)
- KRIT1 (KRIT1 ankyrin repeat containing)
- AMER1 (APC membrane recruitment protein 1)
- TECPR1 (tectonin beta-propeller repeat containing 1)
- PLEKHA1 (pleckstrin homology domain containing A1)
- WIPI1 (WD repeat domain, phosphoinositide interacting 1)
- CERT1 (ceramide transporter 1)
- TULP3 (TUB like protein 3)
- PLEKHA5 (pleckstrin homology domain containing A5)
- GOLPH3 (golgi phosphoprotein 3)
- TULP1 (TUB like protein 1)
- ADAP2 (ArfGAP with dual PH domains 2)

Gene list: phosphatidylinositol phosphate binding
Interacting selectively and non-covalently with phosphatidylinositol phosphate. (Gene Ontology, GO_1901981)
Link: http://amigo.geneontology.org/amigo/term/GO:1901981
